# charged-tRNA amino acid modification

Organism: Pseudomonas aeruginosa PAO1
Source: Gene Ontology annotations
Aspect: biological process
Evidence codes: IEA electronic annotation

The covalent alteration of an amino acid charged on a tRNA before it is incorporated into a protein, as in N-formylmethionine, selenocysteine or pyrrolysine.

Genes annotated directly (1):
- fmt (methionyl-tRNA formyltransferase): involved in, IEA

Further genes annotated to more specific terms (1):
selA

Identifier: GO:0019988
Synonyms: charged tRNA amino acid modification; charged tRNA modification; pre-translational amino acid modification; pre-translational protein modification; pretranslation protein modification; pretranslational amino acid modification
Parent terms: is a tRNA modification
Child terms with annotated genes: conversion of seryl-tRNAsec to selenocys-tRNAsec (1); conversion of methionyl-tRNA to N-formyl-methionyl-tRNA (1)
